Disorder of skeletal system
Homo sapiens, Enrichr library DisGeNET

Set type: genes associated with a disease
Resource: https://www.disgenet.org

Genes (21):
- ANO5 (anoctamin 5)
- GTF2H1 (general transcription factor IIH subunit 1)
- TRAPPC2B (trafficking protein particle complex subunit 2B)
- NUP62 (nucleoporin 62)
- EXT3 (exostoses (multiple) 3)
- RMRP (RNA component of mitochondrial RNA processing endoribonuclease)
- FGFR1 (fibroblast growth factor receptor 1)
- SQSTM1 (sequestosome 1)
- NOTCH2 (notch receptor 2)
- TRAPPC2 (trafficking protein particle complex subunit 2)
- FGFR3 (fibroblast growth factor receptor 3)
- EXT1 (exostosin glycosyltransferase 1)
- EXT2 (exostosin glycosyltransferase 2)
- EGFR (epidermal growth factor receptor)
- FGFR2 (fibroblast growth factor receptor 2)
- SOST (sclerostin)
- CCN6 (cellular communication network factor 6)
- RUNX2 (RUNX family transcription factor 2)
- DCTN4 (dynactin subunit 4)
- HPGD (15-hydroxyprostaglandin dehydrogenase)
- KHDRBS1 (KH RNA binding domain containing, signal transduction associated 1)
